Gene list: Diabetic Cardiomyopathy
Species: Homo sapiens
Database: Enrichr library GeDiPNet 2023
Set type: genes associated with a disease
Resource: http://gedipnet.bicnirrh.res.in/

Genes (27):
ADCY3 ADCY8 AGER AGT AGTR2 ALB APOA1 ASS1 ATP2A2 CASP3 CREM FASLG HMOX1 HP IGF1 INS KLK1 MTHFR NOS3 RELA RYR2 SERPINF1 SLC25A4 SPP1 THBS1
THBS2 TNF
